microRNA set: GTF3C5
Species: Homo sapiens
Database: miEAA, NPInter mature

microRNAs (2):
- hsa-miR-877-3p
- hsa-miR-652-3p
